Organism: Homo sapiens
Source: miEAA, miRWalk GO mature

microRNAs (132):
- hsa-miR-93-3p
- hsa-miR-27b-3p
- hsa-miR-30a-5p
- hsa-miR-505-3p
- hsa-miR-1-3p
- hsa-miR-429
- hsa-miR-107
- hsa-miR-1296-5p
- hsa-miR-324-3p
- hsa-miR-205-5p
- hsa-miR-221-3p
- hsa-miR-383-5p
- hsa-miR-615-3p
- hsa-miR-34a-5p
- hsa-miR-200b-3p
- hsa-miR-193b-3p
- hsa-miR-9-5p
- hsa-miR-26b-5p
- hsa-miR-1914-5p
- hsa-miR-21-5p
- hsa-miR-33a-5p
- hsa-miR-128-3p
- hsa-miR-484
- hsa-miR-16-5p
- hsa-miR-520h
- hsa-miR-101-3p
- hsa-miR-215-5p
- hsa-miR-760
- hsa-miR-372-3p
- hsa-miR-126-3p
- hsa-miR-29b-3p
- hsa-miR-373-3p
- hsa-miR-140-5p
- hsa-miR-15b-5p
- hsa-miR-106a-5p
- hsa-let-7c-5p
- hsa-miR-421
- hsa-miR-100-5p
- hsa-miR-132-3p
- hsa-miR-320a-3p
- hsa-miR-186-5p
- hsa-miR-133a-3p
- hsa-miR-200c-3p
- hsa-miR-92b-3p
- hsa-miR-941
- hsa-miR-296-3p
- hsa-miR-23b-3p
- hsa-let-7d-5p
- hsa-miR-125a-5p
- hsa-miR-32-5p
- hsa-miR-181b-5p
- hsa-miR-93-5p
- hsa-miR-222-3p
- hsa-miR-30b-5p
- hsa-miR-29c-3p
- hsa-miR-92a-3p
- hsa-let-7b-5p
- hsa-miR-1180-3p
- hsa-miR-155-5p
- hsa-miR-1229-3p
- hsa-miR-374b-5p
- hsa-miR-146b-5p
- hsa-miR-18a-3p
- hsa-miR-20b-5p
- hsa-miR-147a
- hsa-miR-148b-3p
- hsa-miR-424-5p
- hsa-miR-17-3p
- hsa-miR-503-5p
- hsa-miR-328-3p
- hsa-miR-31-5p
- hsa-miR-106b-3p
- hsa-miR-146a-5p
- hsa-miR-15a-5p
- hsa-miR-23a-3p
- hsa-miR-877-3p
- hsa-miR-1256
- hsa-miR-335-5p
- hsa-miR-130b-3p
- hsa-miR-363-3p
- hsa-miR-122-5p
- hsa-miR-34b-3p
- hsa-miR-185-5p
- hsa-miR-181c-5p
- hsa-miR-98-5p
- hsa-miR-195-5p
- hsa-let-7e-5p
- hsa-miR-1260b
- hsa-miR-520g-3p
- hsa-miR-10a-5p
- hsa-miR-769-5p
- hsa-miR-1224-3p
- hsa-miR-331-3p
- hsa-miR-196b-5p
- hsa-miR-330-3p
- hsa-miR-196a-5p
- hsa-miR-125b-5p
- hsa-miR-20a-5p
- hsa-miR-652-3p
- hsa-miR-124-3p
- hsa-miR-361-5p
- hsa-miR-106b-5p
- hsa-miR-26a-5p
- hsa-miR-302d-3p
- hsa-miR-200a-3p
- hsa-miR-193a-3p
- hsa-miR-182-5p
- hsa-miR-192-5p
- hsa-miR-134-5p
- hsa-miR-25-3p
- hsa-miR-214-3p
- hsa-miR-378a-3p
- hsa-miR-197-3p
- hsa-miR-504-5p
- hsa-miR-183-5p
- hsa-miR-30c-5p
- hsa-miR-24-3p
- hsa-miR-204-5p
- hsa-miR-423-5p
- hsa-miR-34b-5p
- hsa-miR-7-5p
- hsa-miR-145-5p
- hsa-miR-138-5p
- hsa-miR-375-3p
- hsa-miR-149-5p
- hsa-miR-18a-5p
- hsa-miR-324-5p
- hsa-miR-455-3p
- hsa-miR-150-5p
- hsa-miR-19b-1-5p
- hsa-miR-17-5p
- hsa-miR-1301-3p

microRNA set: GO0008360 regulation of cell shape
